Organism: Sus scrofa
Source: Gene Ontology annotations
Aspect: molecular function
Evidence codes: IEA electronic annotation

Genes annotated directly (2):
- ALOX12B (arachidonate 12-lipoxygenase, 12R type): enables, IEA
- ALOX15B (arachidonate 15-lipoxygenase type B): enables, IEA

GO term: linoleate 9S-lipoxygenase activity
Catalysis of the reaction: linoleate + O2 = (9S,10E,12Z)-9-hydroperoxy-10,12-octadecadienoate.
Identifier: GO:1990136
Synonyms: linoleate:oxygen 9S-oxidoreductase activity
Parent terms: is a oxidoreductase activity, acting on single donors with incorporation of molecular oxygen, incorporation of two atoms of oxygen
